Gene set: oxidative demethylation
Species: Homo sapiens
Database: Harmonizome dataset GO Biological Process Annotations 2025
Description: The process of removing one or more methyl groups from a molecule, involving the oxidation (i.e. electron loss) of one or more atoms in the substrate. (Gene Ontology, GO_0070989)
Link: http://amigo.geneontology.org/amigo/term/GO:0070989
Set type: biological process
Association: gene-biological process associations from curated gene annotations
Measurement: association by literature curation

Genes (10):
- CYP2C9 (cytochrome P450 family 2 subfamily C member 9)
- CYP1A2 (cytochrome P450 family 1 subfamily A member 2)
- CYP2C8 (cytochrome P450 family 2 subfamily C member 8)
- CYP3A4 (cytochrome P450 family 3 subfamily A member 4)
- LOC107987479 (cytochrome P450 2D6)
- JMJD6 (jumonji domain containing 6, arginine demethylase and lysine hydroxylase)
- CYP3A43 (cytochrome P450 family 3 subfamily A member 43)
- ALKBH1 (alkB homolog 1, histone H2A dioxygenase)
- CYP3A7-CYP3A51P (CYP3A7-CYP3A51P readthrough)
- CYP3A5 (cytochrome P450 family 3 subfamily A member 5)
